Relations of Homo sapiens CMPK1 in curated interaction databases, through Pathway Commons

CMPK1 interacts with ABI1 (IntAct/BioGRID) [PMID 31980649]; ACE2 (BioGRID) [PMID 34709727]; ACO2 (BioGRID) [PMID 31536960]; ACOT13 (BioGRID) [PMID 26344197]; AGR2 (BioGRID) [PMID 30575818]; ARL8B (BioGRID) [PMID 35844135]; ATG5 (IntAct) [PMID 17353931]; ATP5F1A (BioGRID) [PMID 35831314]; BACE1 (BIND/HPRD) [PMID 15606899]; BRD4 (BioGRID) [PMID 32416067]; BSG (BioGRID) [PMID 34709727]; CAPN1 (IntAct) [PMID 32814053]; CAV1 (IntAct/BioGRID) [PMID 31980649]; CDC42 (BioGRID) [PMID 31478661, 31871319]; CDK15 (BioGRID) [PMID 33961781]; CDKN2A (IntAct) [PMID 34591642]; CFTR (IntAct) [PMID 29924966]; CIDEB (IntAct/BioGRID) [PMID 32296183]; CIT (BioGRID) [PMID 31586073]; CLIC1 (BioGRID) [PMID 31536960]; CLIC4 (BioGRID) [PMID 31536960]; DARS2 (BioGRID) [PMID 35831314]; DDAH1 (BioGRID) [PMID 31536960]; ECE2 (BioGRID) [PMID 26344197]; ECHS1 (BioGRID) [PMID 31536960].
CMPK1 interacts with EEF1AKMT4 (BioGRID) [PMID 26344197]; EEF1AKMT4-ECE2 (BioGRID) [PMID 26344197]; EIF1B (IntAct) [PMID 17353931]; EIF2AK2 (BioGRID) [PMID 35831314]; EIF6 (IntAct) [PMID 17353931]; ELAVL1 (BioGRID) [PMID 19322201]; EP300 (BioGRID) [PMID 30110629]; EPN3 (BioGRID) [PMID 35831314]; ETFA (BioGRID) [PMID 26344197]; EZH2 (BioGRID) [PMID 36517590]; FAHD2A (BioGRID) [PMID 31536960]; FDX1 (BioGRID) [PMID 31536960]; FEN1 (BioGRID) [PMID 31536960]; FH (BioGRID) [PMID 31536960]; FURIN (BioGRID) [PMID 34709727]; GATD3 (BioGRID) [PMID 31536960]; GCSH (BioGRID) [PMID 31536960]; GDI2 (BioGRID) [PMID 35831314]; GLOD4 (BioGRID) [PMID 31536960]; GLRX5 (BioGRID) [PMID 31536960]; GOT1 (BioGRID) [PMID 33961781]; GPC1 (BioGRID) [PMID 27576135]; GPI (BioGRID) [PMID 31536960]; GRHPR (BioGRID) [PMID 31536960]; GRPEL1 (BioGRID) [PMID 31536960].
CMPK1 interacts with GSTP1 (BioGRID) [PMID 31536960]; HDHD3 (BioGRID) [PMID 31536960]; HINT2 (BioGRID) [PMID 31536960]; HSCB (IntAct/BioGRID) [PMID 28380382]; LACTB2 (BioGRID) [PMID 31536960]; LCMT1 (BioGRID) [PMID 35831314]; LRRK2 (IntAct) [PMID 31046837]; MAP1LC3B (BioGRID) [PMID 33545068]; MCC (IntAct) [PMID 17353931]; MOK (BioGRID) [PMID 33961781]; MOV10 (BioGRID) [PMID 22658674]; MPST (BioGRID) [PMID 31536960]; MTHFD1L (BioGRID) [PMID 35831314]; NDUFAB1 (BioGRID) [PMID 31536960]; NEK7 (BioGRID) [PMID 35831314]; NIT2 (BioGRID) [PMID 26344197]; NR2C2 (BioGRID) [PMID 30463901]; NRP1 (BioGRID) [PMID 34709727]; NUP35 (BioGRID) [PMID 32344865]; NXF1 (BioGRID) [PMID 22658674]; OXCT1 (BioGRID) [PMID 31536960]; PARK7 (BioGRID) [PMID 31536960]; PDHA1 (BioGRID) [PMID 34079125]; PDP1 (BioGRID) [PMID 31536960]; PGM1 (BioGRID) [PMID 31536960].
CMPK1 interacts with PLEKHA4 (BioGRID) [PMID 31091453]; POLDIP2 (BioGRID) [PMID 31536960]; PRKAB1 (IntAct) [PMID 17353931]; PRKD1 (IntAct/BioGRID) [PMID 31980649]; PRKN (BioGRID) [PMID 35256949]; RAC1 (BioGRID) [PMID 31871319]; RHOA (BioGRID) [PMID 31871319]; RHOB (BioGRID) [PMID 31871319]; RHOD (BioGRID) [PMID 31871319]; RHOF (BioGRID) [PMID 31871319]; RHOH (BioGRID) [PMID 31871319]; RHOJ (BioGRID) [PMID 31871319]; RHOU (BioGRID) [PMID 31871319]; RND2 (BioGRID) [PMID 31871319]; RRM1 (BioGRID) [PMID 35831314]; RWDD2B (BioGRID) [PMID 33961781]; SERPINB2 (BioGRID) [PMID 35831314]; SGTB (IntAct/BioGRID) [PMID 32296183]; SH3GL3 (IntAct/BioGRID) [PMID 31980649]; SH3PXD2B (BioGRID) [PMID 35831314]; SNCA (BioGRID) [PMID 36634849]; SOX2 (BioGRID) [PMID 34732716]; SPR (BioGRID) [PMID 31536960]; STX17 (BioGRID) [PMID 33961781]; STXBP1 (BioGRID) [PMID 31536960].
CMPK1 interacts with SUCLG1 (BioGRID) [PMID 31536960]; SUCLG2 (BioGRID) [PMID 31536960]; TATDN1 (BioGRID) [PMID 26344197]; THEM4 (BioGRID) [PMID 31536960]; TNIK (IntAct) [PMID 17353931]; TRIM23 (BioGRID) [PMID 35844135]; TRIM25 (BioGRID) [PMID 29117863]; TRIM67 (BioGRID) [PMID 36215168]; TTC19 (IntAct/BioGRID) [PMID 26186194, 28514442, 33961781]; UBQLN2 (BioGRID) [PMID 35831314]; YWHAZ (IntAct) [PMID 15161933]; ZRANB1 (BioGRID) [PMID 35944360].